# striatum development (GO:0021756)

Organism: Rattus norvegicus
Source: miEAA, GO Annotations indirect mature

microRNAs (1):
rno-miR-132-3p
